C16orf87
Homo sapiens, miEAA, NPInter mature

microRNAs (63):
- hsa-miR-100-5p
- hsa-miR-1206
- hsa-miR-124-3p
- hsa-miR-129-2-3p
- hsa-miR-138-2-3p
- hsa-miR-154-3p
- hsa-miR-16-2-3p
- hsa-miR-181a-3p
- hsa-miR-181b-5p
- hsa-miR-181c-3p
- hsa-miR-181d-5p
- hsa-miR-18a-3p
- hsa-miR-18b-3p
- hsa-miR-195-3p
- hsa-miR-19a-3p
- hsa-miR-19b-1-5p
- hsa-miR-19b-2-5p
- hsa-miR-205-3p
- hsa-miR-2054
- hsa-miR-2278
- hsa-miR-297
- hsa-miR-29a-3p
- hsa-miR-29b-2-5p
- hsa-miR-29c-3p
- hsa-miR-3145-3p
- hsa-miR-3149
- hsa-miR-335-3p
- hsa-miR-33a-3p
- hsa-miR-33b-3p
- hsa-miR-372-3p
- hsa-miR-379-3p
- hsa-miR-380-3p
- hsa-miR-411-3p
- hsa-miR-4262
- hsa-miR-4269
- hsa-miR-4272
- hsa-miR-4274
- hsa-miR-4275
- hsa-miR-4307
- hsa-miR-432-3p
- hsa-miR-4328
- hsa-miR-448
- hsa-miR-450b-3p
- hsa-miR-498-5p
- hsa-miR-506-3p
- hsa-miR-507
- hsa-miR-513a-3p
- hsa-miR-526b-3p
- hsa-miR-539-5p
- hsa-miR-543
- hsa-miR-557
- hsa-miR-568
- hsa-miR-570-3p
- hsa-miR-577
- hsa-miR-590-3p
- hsa-miR-593-3p
- hsa-miR-609
- hsa-miR-610
- hsa-miR-624-3p
- hsa-miR-628-3p
- hsa-miR-664a-3p
- hsa-miR-767-3p
- hsa-miR-96-3p
